Organism: Homo sapiens
Source: Harmonizome dataset HMDB Metabolites of Enzymes
Set type: metabolite
Association: protein-metabolite associations by manual literature curation
Measurement: association by literature curation

Genes (34):
- APOA1 (apolipoprotein A1)
- APOA4 (apolipoprotein A4)
- APOA5 (apolipoprotein A5)
- APOB (apolipoprotein B)
- APOC3 (apolipoprotein C3)
- APOE (apolipoprotein E)
- CD36 (CD36 molecule (CD36 blood group))
- CEL (carboxyl ester lipase)
- CES1 (carboxylesterase 1)
- CETP (cholesteryl ester transfer protein)
- CPT1A (carnitine palmitoyltransferase 1A)
- CPT1B (carnitine palmitoyltransferase 1B)
- CPT2 (carnitine palmitoyltransferase 2)
- DGAT1 (diacylglycerol O-acyltransferase 1)
- DGAT2 (diacylglycerol O-acyltransferase 2)
- LIPA (lipase A, lysosomal acid type)
- LIPC (lipase C, hepatic type)
- LIPE (lipase E, hormone sensitive type)
- LIPF (lipase F, gastric type)
- LIPG (lipase G, endothelial type)
- LPL (lipoprotein lipase)
- MGLL (monoglyceride lipase)
- MOGAT1 (monoacylglycerol O-acyltransferase 1)
- MOGAT2 (monoacylglycerol O-acyltransferase 2)
- MOGAT3 (monoacylglycerol O-acyltransferase 3)
- MTTP (microsomal triglyceride transfer protein)
- P4HB (prolyl 4-hydroxylase subunit beta)
- PLB1 (phospholipase B1)
- PNLIP (pancreatic lipase)
- PNLIPRP1 (pancreatic lipase related protein 1)
- PNLIPRP2 (pancreatic lipase related protein 2 (gene/pseudogene))
- PNPLA3 (patatin like domain 3, 1-acylglycerol-3-phosphate O-acyltransferase)
- PNPLA4 (patatin like domain 4, phospholipase and triacylglycerol lipase)
- SLC27A1 (solute carrier family 27 member 1)

Set: TG(18:2(9Z,12Z)/18:1(11Z)/18:3(6Z,9Z,12Z))
Link: http://www.hmdb.ca/metabolites/HMDB52532
